# canonical DROSHA processing

Organism: Homo sapiens
Source: miEAA, isomiRdb isomiRs mature

microRNAs (630):
hsa-miR-6758-5p, hsa-miR-4764-5p, hsa-miR-6506-3p, hsa-miR-6766-5p, hsa-miR-1252-5p, hsa-miR-4436b-3p, hsa-miR-1296-3p, hsa-miR-96-3p, hsa-miR-5571-5p, hsa-miR-4652-5p, hsa-miR-4749-3p, hsa-miR-6749-3p, hsa-miR-532-3p, hsa-miR-6731-3p, hsa-miR-5004-3p, hsa-miR-378a-5p, hsa-miR-4804-5p, hsa-miR-550a-5p, hsa-miR-4728-3p, hsa-miR-195-3p, hsa-miR-33a-3p, hsa-miR-6758-3p, hsa-miR-875-3p, hsa-miR-6787-5p, hsa-miR-6807-3p,
hsa-miR-6768-5p, hsa-miR-6850-5p, hsa-miR-6500-5p, hsa-miR-495-5p, hsa-miR-7106-3p, hsa-miR-449b-5p, hsa-miR-1250-3p, hsa-miR-34a-3p, hsa-miR-7107-3p, hsa-miR-7106-5p, hsa-miR-26b-3p, hsa-miR-628-3p, hsa-miR-6780b-3p, hsa-miR-4793-5p, hsa-miR-1226-5p, hsa-miR-4684-3p, hsa-miR-511-5p, hsa-miR-1249-3p, hsa-miR-375-3p, hsa-miR-1226-3p, hsa-miR-4760-5p, hsa-miR-526b-3p, hsa-miR-6854-5p, hsa-miR-548ae-3p, hsa-miR-215-3p,
hsa-miR-766-3p, hsa-miR-5088-3p, hsa-miR-4704-3p, hsa-miR-96-5p, hsa-miR-1228-3p, hsa-miR-505-5p, hsa-miR-514b-5p, hsa-miR-1295b-3p, hsa-miR-6795-5p, hsa-miR-380-3p, hsa-miR-4777-3p, hsa-miR-6874-3p, hsa-miR-1237-3p, hsa-miR-6728-3p, hsa-miR-1288-5p, hsa-miR-320a-3p, hsa-miR-4433a-5p, hsa-miR-1307-5p, hsa-miR-185-5p, hsa-miR-6817-5p, hsa-miR-524-3p, hsa-miR-3140-3p, hsa-miR-147b-3p, hsa-miR-4761-5p, hsa-miR-504-3p,
hsa-miR-7162-5p, hsa-miR-518e-3p, hsa-miR-6830-3p, hsa-miR-660-3p, hsa-miR-6815-3p, hsa-miR-185-3p, hsa-miR-99b-3p, hsa-miR-3126-5p, hsa-miR-6506-5p, hsa-miR-1180-5p, hsa-miR-6845-3p, hsa-miR-143-3p, hsa-miR-6726-5p, hsa-miR-5007-3p, hsa-miR-6850-3p, hsa-miR-345-3p, hsa-miR-7153-3p, hsa-miR-485-3p, hsa-miR-5007-5p, hsa-miR-6781-3p, hsa-miR-204-5p, hsa-miR-4684-5p, hsa-miR-1295b-5p, hsa-miR-6807-5p, hsa-miR-520g-5p,
hsa-miR-362-5p, hsa-miR-362-3p, hsa-miR-605-5p, hsa-miR-490-3p, hsa-miR-7159-3p, hsa-miR-301b-3p, hsa-miR-3160-5p, hsa-miR-3194-5p, hsa-miR-19a-3p, hsa-miR-576-5p, hsa-miR-3187-3p, hsa-miR-6799-3p, hsa-miR-5589-5p, hsa-miR-139-3p, hsa-miR-142-3p, hsa-miR-548ao-5p, hsa-miR-431-3p, hsa-miR-4725-3p, hsa-miR-4743-3p, hsa-miR-6765-3p, hsa-miR-885-3p, hsa-miR-6884-5p, hsa-miR-6814-5p, hsa-miR-4728-5p, hsa-miR-6747-5p,
hsa-miR-6822-5p, hsa-miR-365b-3p, hsa-miR-378a-3p, hsa-miR-6746-5p, hsa-miR-223-5p, hsa-miR-520c-3p, hsa-miR-4781-5p, hsa-miR-3130-3p, hsa-miR-3616-3p, hsa-miR-7845-5p, hsa-miR-6873-5p, hsa-miR-7107-5p, hsa-miR-3120-5p, hsa-miR-6857-3p, hsa-miR-7154-5p, hsa-miR-548as-3p, hsa-miR-15a-5p, hsa-miR-93-5p, hsa-miR-6790-5p, hsa-miR-323b-5p, hsa-miR-744-3p, hsa-miR-2682-3p, hsa-miR-490-5p, hsa-miR-1251-5p, hsa-miR-431-5p,
hsa-miR-214-5p, hsa-miR-493-5p, hsa-miR-381-3p, hsa-miR-4762-5p, hsa-miR-6846-3p, hsa-miR-1304-5p, hsa-miR-7151-5p, hsa-miR-449c-5p, hsa-miR-4793-3p, hsa-miR-200b-3p, hsa-miR-301a-3p, hsa-miR-1251-3p, hsa-miR-6834-5p, hsa-miR-153-3p, hsa-miR-6738-5p, hsa-miR-3613-3p, hsa-miR-363-3p, hsa-miR-432-3p, hsa-miR-548ap-3p, hsa-miR-15a-3p, hsa-miR-192-3p, hsa-let-7f-5p, hsa-miR-579-5p, hsa-miR-516a-3p, hsa-miR-593-5p,
hsa-miR-582-5p, hsa-miR-874-5p, hsa-miR-4781-3p, hsa-miR-616-3p, hsa-miR-6770-5p, hsa-miR-1199-3p, hsa-miR-548ao-3p, hsa-miR-4724-3p, hsa-miR-6728-5p, hsa-miR-1537-5p, hsa-miR-5196-5p, hsa-miR-504-5p, hsa-miR-892c-5p, hsa-miR-4536-5p, hsa-miR-4704-5p, hsa-miR-522-3p, hsa-miR-519e-3p, hsa-miR-532-5p, hsa-miR-1234-3p, hsa-miR-125b-5p, hsa-miR-6825-3p, hsa-miR-6822-3p, hsa-miR-93-3p, hsa-miR-33a-5p, hsa-miR-5196-3p,
hsa-miR-4783-5p, hsa-miR-485-5p, hsa-miR-6759-3p, hsa-miR-154-5p, hsa-miR-6859-3p, hsa-miR-18a-5p, hsa-miR-6805-5p, hsa-miR-450b-3p, hsa-miR-3194-3p, hsa-miR-937-3p, hsa-miR-410-3p, hsa-miR-1228-5p, hsa-miR-6867-5p, hsa-miR-3130-5p, hsa-miR-99b-5p, hsa-miR-124-5p, hsa-miR-31-3p, hsa-miR-410-5p, hsa-miR-15b-3p, hsa-miR-4761-3p, hsa-miR-331-5p, hsa-miR-345-5p, hsa-miR-6845-5p, hsa-miR-20b-3p, hsa-miR-4653-5p,
hsa-miR-5189-3p, hsa-miR-200a-5p, hsa-miR-4782-3p, hsa-miR-193a-3p, hsa-miR-1296-5p, hsa-miR-369-5p, hsa-miR-3187-5p, hsa-miR-487b-3p, hsa-miR-153-5p, hsa-miR-194-3p, hsa-miR-3613-5p, hsa-miR-6799-5p, hsa-miR-98-5p, hsa-miR-6857-5p, hsa-miR-6885-5p, hsa-miR-6830-5p, hsa-miR-302d-3p, hsa-miR-7110-3p, hsa-miR-519e-5p, hsa-miR-508-5p, hsa-miR-1238-5p, hsa-miR-146b-3p, hsa-miR-6795-3p, hsa-miR-3126-3p, hsa-miR-542-5p,
hsa-miR-6731-5p, hsa-miR-616-5p, hsa-miR-370-5p, hsa-miR-7110-5p, hsa-miR-6764-3p, hsa-miR-4743-5p, hsa-miR-30a-5p, hsa-miR-219a-5p, hsa-miR-5002-3p, hsa-miR-6756-5p, hsa-miR-708-3p, hsa-miR-29a-5p, hsa-miR-3140-5p, hsa-miR-6800-5p, hsa-miR-335-3p, hsa-miR-3151-5p, hsa-miR-758-5p, hsa-miR-6825-5p, hsa-miR-576-3p, hsa-miR-452-3p, hsa-miR-20a-3p, hsa-miR-6769a-5p, hsa-miR-6829-5p, hsa-miR-488-5p, hsa-miR-194-5p,
hsa-miR-766-5p, hsa-miR-937-5p, hsa-miR-4709-3p, hsa-miR-200b-5p, hsa-miR-3121-5p, hsa-miR-381-5p, hsa-miR-1199-5p, hsa-miR-5579-5p, hsa-miR-4731-3p, hsa-miR-302a-5p, hsa-miR-6755-3p, hsa-miR-6509-3p, hsa-miR-376b-3p, hsa-miR-4691-5p, hsa-miR-3151-3p, hsa-miR-1180-3p, hsa-miR-1287-5p, hsa-miR-214-3p, hsa-miR-135b-5p, hsa-miR-593-3p, hsa-miR-4798-3p, hsa-miR-212-5p, hsa-miR-449c-3p, hsa-miR-7162-3p, hsa-miR-6769a-3p,
hsa-miR-204-3p, hsa-miR-6829-3p, hsa-miR-6785-3p, hsa-miR-6815-5p, hsa-miR-188-3p, hsa-miR-3678-3p, hsa-miR-7853-5p, hsa-miR-127-5p, hsa-miR-4804-3p, hsa-miR-4749-5p, hsa-miR-6735-5p, hsa-miR-4665-5p, hsa-miR-302c-5p, hsa-miR-7153-5p, hsa-miR-5571-3p, hsa-miR-380-5p, hsa-miR-4746-3p, hsa-miR-302d-5p, hsa-miR-4664-5p, hsa-miR-1914-5p, hsa-miR-1288-3p, hsa-miR-548as-5p, hsa-miR-375-5p, hsa-miR-6768-3p, hsa-miR-758-3p,
hsa-miR-221-5p, hsa-miR-3160-3p, hsa-miR-520g-3p, hsa-miR-29a-3p, hsa-miR-181c-3p, hsa-miR-487b-5p, hsa-miR-877-3p, hsa-miR-21-3p, hsa-miR-6812-3p, hsa-miR-2682-5p, hsa-miR-628-5p, hsa-miR-6893-3p, hsa-miR-6846-5p, hsa-miR-4746-5p, hsa-miR-6827-3p, hsa-miR-4782-5p, hsa-miR-549a-5p, hsa-miR-501-5p, hsa-miR-132-3p, hsa-miR-3617-3p, hsa-miR-4662a-5p, hsa-miR-365a-3p, hsa-miR-6722-3p, hsa-miR-6843-3p, hsa-miR-3121-3p,
hsa-miR-4691-3p, hsa-miR-4536-3p, hsa-miR-1304-3p, hsa-miR-6516-5p, hsa-miR-141-5p, hsa-miR-708-5p, hsa-miR-26b-5p, hsa-miR-4777-5p, hsa-miR-6854-3p, hsa-miR-1287-3p, hsa-miR-4722-3p, hsa-miR-3180-5p, hsa-miR-203a-5p, hsa-miR-129-5p, hsa-miR-19a-5p, hsa-miR-6735-3p, hsa-miR-4798-5p, hsa-miR-6827-5p, hsa-miR-5589-3p, hsa-miR-6759-5p, hsa-miR-127-3p, hsa-miR-892c-3p, hsa-miR-188-5p, hsa-miR-369-3p, hsa-miR-3616-5p,
hsa-miR-501-3p, hsa-miR-5588-5p, hsa-miR-3689a-3p, hsa-miR-6720-5p, hsa-miR-6770-3p, hsa-miR-7151-3p, hsa-miR-4662a-3p, hsa-miR-335-5p, hsa-miR-301b-5p, hsa-miR-370-3p, hsa-miR-6720-3p, hsa-miR-6800-3p, hsa-miR-519d-5p, hsa-miR-6853-5p, hsa-miR-200a-3p, hsa-miR-7156-5p, hsa-let-7b-3p, hsa-miR-3620-5p, hsa-miR-135b-3p, hsa-miR-579-3p, hsa-miR-181c-5p, hsa-miR-6834-3p, hsa-miR-4668-5p, hsa-miR-6722-5p, hsa-miR-6806-3p,
hsa-miR-4653-3p, hsa-miR-452-5p, hsa-miR-6757-5p, hsa-miR-154-3p, hsa-miR-4694-3p, hsa-miR-6782-3p, hsa-miR-20b-5p, hsa-miR-875-5p, hsa-miR-655-5p, hsa-miR-1255b-5p, hsa-miR-508-3p, hsa-miR-6881-3p, hsa-miR-139-5p, hsa-miR-885-5p, hsa-miR-221-3p, hsa-miR-144-5p, hsa-miR-424-3p, hsa-miR-6801-5p, hsa-miR-3127-5p, hsa-miR-6782-5p, hsa-miR-4668-3p, hsa-miR-6766-3p, hsa-miR-519b-3p, hsa-miR-4722-5p, hsa-miR-656-5p,
hsa-miR-3191-3p, hsa-miR-6509-5p, hsa-miR-6765-5p, hsa-miR-1249-5p, hsa-miR-3127-3p, hsa-miR-6873-3p, hsa-miR-7108-3p, hsa-miR-424-5p, hsa-miR-124-3p, hsa-miR-877-5p, hsa-miR-524-5p, hsa-miR-6515-3p, hsa-miR-365b-5p, hsa-miR-6721-5p, hsa-miR-519d-3p, hsa-miR-6748-5p, hsa-miR-372-5p, hsa-miR-6893-5p, hsa-miR-7156-3p, hsa-miR-302b-5p, hsa-miR-1250-5p, hsa-miR-7849-3p, hsa-miR-4764-3p, hsa-miR-30a-3p, hsa-miR-193a-5p,
hsa-miR-6748-3p, hsa-miR-3120-3p, hsa-miR-32-5p, hsa-miR-6761-5p, hsa-miR-3190-3p, hsa-miR-660-5p, hsa-miR-6862-5p, hsa-miR-6884-3p, hsa-miR-493-3p, hsa-miR-6500-3p, hsa-miR-6881-5p, hsa-miR-6812-5p, hsa-miR-6516-3p, hsa-miR-549a-3p, hsa-miR-5588-3p, hsa-miR-5002-5p, hsa-miR-6801-3p, hsa-miR-212-3p, hsa-miR-223-3p, hsa-miR-656-3p, hsa-miR-6746-3p, hsa-miR-141-3p, hsa-miR-6867-3p, hsa-miR-323b-3p, hsa-miR-7108-5p,
hsa-miR-450b-5p, hsa-miR-6836-3p, hsa-miR-6888-3p, hsa-miR-32-3p, hsa-miR-514b-3p, hsa-miR-98-3p, hsa-miR-582-3p, hsa-miR-4783-3p, hsa-miR-552-5p, hsa-miR-302c-3p, hsa-miR-135a-3p, hsa-miR-6805-3p, hsa-miR-511-3p, hsa-miR-6859-5p, hsa-miR-4485-3p, hsa-miR-5088-5p, hsa-miR-5004-5p, hsa-miR-6817-3p, hsa-miR-126-3p, hsa-miR-6726-3p, hsa-miR-488-3p, hsa-miR-605-3p, hsa-miR-7-5p, hsa-miR-6823-3p, hsa-miR-5189-5p,
hsa-miR-320a-5p, hsa-miR-4762-3p, hsa-miR-523-3p, hsa-miR-5010-5p, hsa-miR-301a-5p, hsa-miR-4665-3p, hsa-miR-3190-5p, hsa-miR-432-5p, hsa-miR-4760-3p, hsa-miR-550a-3p, hsa-miR-7154-3p, hsa-miR-4661-3p, hsa-miR-18a-3p, hsa-miR-1292-5p, hsa-miR-132-5p, hsa-miR-1-5p, hsa-miR-506-3p, hsa-miR-1-3p, hsa-miR-3191-5p, hsa-miR-7158-5p, hsa-miR-302b-3p, hsa-miR-6885-3p, hsa-miR-526b-5p, hsa-miR-5010-3p, hsa-miR-190b-5p,
hsa-let-7b-5p, hsa-miR-363-5p, hsa-miR-21-5p, hsa-miR-6780b-5p, hsa-miR-26a-5p, hsa-miR-874-3p, hsa-miR-376b-5p, hsa-miR-4725-5p, hsa-miR-190b-3p, hsa-miR-6515-5p, hsa-miR-34a-5p, hsa-miR-190a-5p, hsa-miR-1292-3p, hsa-miR-135a-5p, hsa-miR-5579-3p, hsa-miR-146b-5p, hsa-miR-3680-5p, hsa-miR-505-3p, hsa-miR-500a-3p, hsa-miR-203a-3p, hsa-miR-6862-3p, hsa-miR-372-3p, hsa-miR-6842-5p, hsa-miR-7159-5p, hsa-miR-331-3p,
hsa-miR-4694-5p, hsa-miR-6756-3p, hsa-miR-1537-3p, hsa-miR-6842-3p, hsa-miR-126-5p, hsa-miR-143-5p, hsa-miR-19b-3p, hsa-miR-4709-5p, hsa-miR-498-3p, hsa-miR-144-3p, hsa-miR-1238-3p, hsa-miR-4652-3p, hsa-miR-6757-3p, hsa-miR-92a-3p, hsa-miR-500a-5p, hsa-miR-195-5p, hsa-miR-4731-5p, hsa-miR-4485-5p, hsa-miR-1307-3p, hsa-miR-516a-5p, hsa-miR-7851-3p, hsa-miR-552-3p, hsa-miR-7158-3p, hsa-miR-6755-5p, hsa-miR-6785-5p,
hsa-miR-3617-5p, hsa-miR-6761-3p, hsa-miR-190a-3p, hsa-miR-20a-5p, hsa-miR-25-3p, hsa-miR-6787-3p, hsa-miR-3678-5p, hsa-miR-6855-3p, hsa-miR-215-5p, hsa-miR-425-5p, hsa-miR-585-5p, hsa-miR-147b-5p, hsa-miR-655-3p, hsa-miR-6790-3p, hsa-miR-542-3p, hsa-miR-1914-3p, hsa-miR-6823-5p, hsa-miR-6814-3p, hsa-miR-495-3p, hsa-miR-4664-3p, hsa-miR-6747-3p, hsa-miR-1252-3p, hsa-miR-365a-5p, hsa-miR-6738-3p, hsa-miR-3180-3p,
hsa-miR-192-5p, hsa-miR-4724-5p, hsa-miR-25-5p, hsa-miR-4661-5p, hsa-miR-142-5p, hsa-miR-744-5p, hsa-miR-425-3p, hsa-miR-6836-5p, hsa-miR-548ay-3p, hsa-miR-3620-3p, hsa-miR-6806-5p, hsa-miR-1237-5p, hsa-miR-4433a-3p, hsa-miR-585-3p, hsa-miR-498-5p, hsa-miR-302a-3p, hsa-miR-4436b-5p, hsa-miR-6764-5p, hsa-miR-506-5p, hsa-miR-6749-5p, hsa-miR-6874-5p, hsa-miR-6855-5p, hsa-miR-3680-3p, hsa-miR-6853-3p, hsa-miR-31-5p,
hsa-miR-15b-5p, hsa-miR-16-5p, hsa-miR-6781-5p, hsa-miR-6888-5p, hsa-miR-449b-3p
